Organism: Mus musculus
Source: UniBind robust binding sites (part 6 of 9)
Method: ChIP-seq peaks with a well-placed motif match, within 1000 bases of a transcription start site; from most of the collection's experiments

Genes with a site, most supported first, continued:
Gm7364, Ackr4, Dusp7, Naa80, Mir425, Gm49209, Celsr3, Camp, Pth1r, Ccr4, Gm33460, Gm2415, Ctdspl, Rpl14, Zkscan7, Gm47159, Flicr, Rbm3, Rbm3os, Tbc1d25, Atp6ap2, AA414768, ENSMUSG00000082757, Rp2, Akap17b,
Gm14541, Cul4b, ENSMUSG00000080896, Slc25a14, ENSMUSG00000087365, Rtl8b, Haus7, Naa10, Irak1, Mir718, Mir5132, Rpl10, Gdi1, Plxna3, G6pdx, Prkx, Nr0b1, Eif2s3x, Arhgef9, Msn, P2ry4, Gm14848, Gprasp1, Armcx5, Tbc1d8b,
Prps1, Usp51, Siah1b, Ofd1, Trappc2, Gm1720, Eya1, Gm20587, Gm10222, Gm28439, Gm28438, Gm37506, Cnot11, 1700066B17Rik, Col5a2, Slc39a10, Tmeff2, Gm29453, Mfsd6, Plcl1, Clk1, Fam117b, Gm29358, Prkag3, A630095N17Rik,
Dner, Mir5126, Psmd1, Nppc, Gm37447, Inpp5d, Cops9, Relch, Pign, Gli2, ENSMUSG00000101386, Celrr, Dyrk3, Gm29103, Etnk2, Platr1, Lad1, Camsap2, Arpc5, Smg7, Gm25336, BC034090, Gm37729, 2810442N19Rik, Rcsd1,
Mgst3, Fcrlb, Pcp4l1, B4galt3, Ifi207, Akt3, Stum, Gm18036, Gm37431, Gm38332, Gm37800, Mir1981, Gm34882, Iars2, Gm37785, Rrp15, ENSMUSG00000097784, ENSMUSG00000102246, Tab2, Ust, ENSMUSG00000111165, Stx11, ENSMUSG00000111888, Rpl32l, Mtfr2,
Gm48386, Raet1e, Hey2, Hddc2, Sult3a2, Zup1, Mettl24, Sec63, Gm48061, Gm5950, Gja1, ENSMUSG00000112592, Prf1, Dnajc12, Gm48023, ENSMUSG00000055872, Derl3, Trpm2, Or1i2, Madcam1, Hcn2, Thop1, Gna15, Gm4924, Gm37908,
Ckap4, Mterf2, Washc3, Utp20, Gm47669, ENSMUSG00000112289, LOC118567817, Nap1l1, Ptprb, Atp23, Slc26a10, Arhgef25, Gm25494, ENSMUSG00000087111, Gm11947, ENSMUSG00000084170, Pno1, Dnaaf10, Etaa1, ENSMUSG00000086468, Commd1, Gm12081, Ppp4r3b, ENSMUSG00000086725, Spdl1,
Med7, Zfp2, Zcchc10, P4ha2, Gm12224, Rapgef6, Flii, Hs3st3b1, Gas7, Vamp2, Sox15, Mir6924, Gabarap, Kif1c, Rabep1, Dhx33, Nlrp1b, Haspin, Ovca2, Prpf8, ENSMUSG00000088913, Nsrp1, Mir423, Aldoc, Sebox,
Ccl3, Brip1os, Trim37, Gm11491, ENSMUSG00000095969, ENSMUSG00000088184, ENSMUSG00000018378, Gm23507, Scpep1os, Coil, Igf2bp1, Gm29202, Hoxb5, Srcin1, Gm22059, Kcnh4, Rundc1, Gm27029, Ptges3l, Vat1, Etv4, Plcd3, Acbd4, Arhgap27, ENSMUSG00000081965,
Dcaf7, Grin2c, Mrpl58, Gm25364, Smim5, Foxj1, Sphk1, Gm11742, Tmc8, Cbx4, Rptoros, Cep131, Dtnbos, Cenpo, Ptrhd1, Gm48075, Nbas, Slc66a3, Pdia6, Zfp996, Gm48667, ENSMUSG00000069755, 3110053B16Rik, Grhl1, ENSMUSG00000113745,
Cmpk2, Tmem18, Gm29541, Gm47948, Ahr, Gm48236, Gm10465, Gm20403, Mbip, Vcpkmt, Pals1, Pigh, Gm47766, Exd2, 1700052I22Rik, Tgfb3, Gm48008, Tshr, Ttc8, Gm48771, Otub2, Serpina1d, Serpina5, ENSMUSG00000021101, ENSMUSG00000113722,
1700121N20Rik, Cyp46a1, ENSMUSG00000092720, 2810429I04Rik, Akr1c13, Akr1c19, Dip2c, Mtr, Gm47884, A530046M15Rik, Zkscan8, H2bc14, H4c12, H1f5, H4c18, ENSMUSG00000106440, H2bc4, H2ac6, Sox4, Cdyl, Gm48770, Snrnp48, Gm48344, Gm48571, Edn1,
Ogn, Gm48488, Gm35333, Ctla2a, Gm49391, ENSMUSG00000076246, Zfp935, Gm48795, Prss47, Gm48170, Zfp85, Ube2ql1, Gm47470, Slf1, 2210408I21Rik, Cox7c, Edil3, Gm47216, Otp, Btf3, Gm9828, ENSMUSG00000062461, ENSMUSG00000104214, ENSMUSG00000114307, Gm38397,
Mier3, Map3k1, ENSMUSG00000085204, Gm47850, ENSMUSG00000114937, ENSMUSG00000114722, ENSMUSG00000114288, 4933413J09Rik, Il17rd, Il17rb, Stimate, Mustn1, Cdkn3, Gm8353, ENSMUSG00000115571, Ttc5, Traj13, ENSMUSG00000096030, Carmil3, Ripk3, Gjb2, Pinx1, Elp3, Egr3, Mtrf1,
Cnmd, Mycbp2, Gm37495, Mir6391, Gm5089, ENSMUSG00000114998, Drosha, 6030458C11Rik, Otulinl, Matn2, Polr2k, Spag1, Gm8705, 2310043O21Rik, Baalc, Cthrc1, Zfpm2, Gm18092, Gm25093, Aard, Dscc1, Gm9920, ENSMUSG00000095792, Gm7086, Adcy8,
Phf20l1, Ndrg1, ENSMUSG00000116289, Col22a1, Trappc9, Gpaa1, Scrt1, Gm36245, C1qtnf6, Tomm22, Sack1f, Srebf2, Mcat, Parvb, ENSMUSG00000116190, Gm49445, Gm38144, Wnt1, Troap, Gm34284, Spats2, Pou6f1, Gm49492, Itgb7, Pfdn5,
Myg1, Prr13, Mir615, D930007P13Rik, Zfp174, Rogdi, Ppl, Mettl22, A930007A09Rik, Mir484, Ppm1f, ENSMUSG00000116777, Slc25a1, Dgcr6, Dgcr8, Tango2, Gnb1l, Rtl10, Septin5, Cdc45, Ufd1, Eif2b5, Clcn2, Gm15651, Gm30505,
Plaat1, ENSMUSG00000101888, Gm15743, Kpna1, Poglut1, Gm17900, Dppa2, Ift57, Cmss1, Col8a1, Epha3, Zfp654, Mir155hg, Cyyr1, Bach1, Cbr3, Ets2, 1600002D24Rik, Tulp4, 6530411M01Rik, Zfp677, Zfp942, Zfp40, Hs3st6, Rhbdl1,
Wdr90, Gm17218, Gm17382, Taf11, Zfp523, Kctd20, ENSMUSG00000117080, Stk38, Trp53cor1, Cdkn1a, ENSMUSG00000117575, Gm50038, Hnrnpm, Cd320, Kifc1, Gm20461, Snord52, D17H6S53E, Gm20522, H2-Q3, Trim26, Polr1has, Polr1h, Cd2ap, Dlk2,
Ptk7, Dazl, Yju2, Gm16712, ENSMUSG00000088453, ENSMUSG00000117442, Gm24492, Gm54542, Jcad, Gm10556, Zeb1, ENSMUSG00000103138, Map3k2, Cdc23, Gm50405, Pcdhgc3, Hdac3, ENSMUSG00000085289, ENSMUSG00000117780, Atg12, Ppic, Iigp1, Camk2a, Pdgfrb, Sh3tc2,
Elac1, Gm26202, Pias2, Zfp516, Gm7289, Timm21, Aldh3b2, Pitpnm1, Aip, Rps6kb2, Rad9a, Gm30082, Gm37206, Bbs1, Gm54420, Klc2, ENSMUSG00000117710, Fam89b, Ltbp3, Mir192, Mir194-2, Cdc42bpg, Rps6ka4, Plcb3, Wdr74,
Scgb1a1, Fads3, Fen1, Tmem258, Pepf, Ccdc86, Gm4952, Rfk, Gm50300, Kank1, Gldc, Ifit3b, Gm25611, ENSMUSG00000097740, Blnk, Arhgap19, ENSMUSG00000100417, Cuedc2, Stn1, 4833407H14Rik, Gm16298, Mir6715, Ccdc186, Eno4, Pdzd8,
Rab11fip2, ENSMUSG00000091378, Gm13175, Mcm10, Gm13261, Vim, Cacnb2, ENSMUSG00000075525, 4930426L09Rik, Pip4k2a, ENSMUSG00000065644, Uap1l1, Bmyc, Lhx3, Snapc4, Gm13563, Slc2a6, Tsc1, Barhl1, Gm13393, Miga2, Nup214, Eng, Snora65, B3galt9,
AI182371, Ndufa8, Ptgs1, Rc3h2, Gm13556, Orc4, Mbd5, 1700057H21Rik, Rbm43, Ly75, Erich2, Erich2os, Tlk1, Dync1i2, Itga6, Dusp19, Zswim2, Slc43a3, Phf21a, Gm10801, Traf6, Gm13872, Rcn1, Elp4, Immp1l,
Arl14ep, Mettl15, Gm13973, Gm36979, Bahd1, Vps18, Rtf1, Ehd4, Mfap1a, Golm2, Gm14019, Spata5l1, Coxfa4l3, Sppl2a, Nop56, Mcm8, Trmt6, Gm14209, ENSMUSG00000085071, Kif16bos, Smim26, Gm14133, Zfp120, Zfp937, Zfp442,
Xkr7, Plagl2, Srsf6, Gm11454, Hnf4a, Ccn5, Zswim1, Ptgis, Tfap2c, Pmepa1, Pmepa1os, Gnas, Gm14399, Gm14326, Psma7, Ss18l1, Ythdf1, Arfgap1, Tpd52, Zfp704, Cyp7b1, Gm37136, D3Ertd751e, Sclt1, 5031434O11Rik,
Gm38200, Supt20, Arhgef26, Dhx36, Prcc, Glmp, Mex3a, ENSMUSG00000105204, ENSMUSG00000086718, S100a6, Snx27, Ctsk, Tars2, Anp32e, H2ac19, ENSMUSG00000106587, Gphr, Gja5, Phgdh, Hsd3b3, Hsd3b1, Spag17, Gm43242, Gm42679, Ptpn22,
ENSMUSG00000105355, Amigo1, Sort1, Slc25a24, Gm19391, Extl2, Slc30a7, Vcam1, 1700061I17Rik, Gm42929, Gm43010, Slc9b2, Gm9408, Gm43724, Stpg2, ENSMUSG00000064960, Clca3a1, Pigk, Fam110b, Ccne2, Runx1t1, ENSMUSG00000081592, Ube2j1, 4933421O10Rik, Tpm2,
Ccin, Polr1e, Fbxo10, Ccdc180, Msantd3, Fktn, ENSMUSG00000087614, ENSMUSG00000083304, ENSMUSG00000065913, ENSMUSG00000083943, Trim32, ENSMUSG00000088367, Gm13284, Gm12610, 0610043K17Rik, Lrrc42, Ift25, Dio1, Cyp4a12a, Cyp4a10, Gm29434, ENSMUSG00000028700, ENSMUSG00000086890, Eif2b3, ENSMUSG00000095676,
ENSMUSG00000080857, Gm12862, Slc2a1, Ybx1, Gm37817, Ppih, Gm22154, ENSMUSG00000084757, Cdca8, Airim, Gm12939, Tlr12, Ak2, Rnf19b, Hpca, Iqcc, Pef1, Rab42, Gm12999, Fam76a, Alpl, ENSMUSG00000086159, Plekhm2, Ddi2, Efhd2,
Gm29367, ENSMUSG00000082248, Mfn2, Masp2, Rbp7, Ctnnbip1, Gm24381, Tmem201, Per3, Kcnab2, Nphp4, Lrrc47, Tprg1l, Ttc34, Fndc10, Mxra8, C1qtnf12, Plekhn1, Gm15730, Gm43566, ENSMUSG00000104190, Cad, Nicol1, Zcchc4, Sel1l3,
Gm43705, Arap2, ENSMUSG00000093780, ENSMUSG00000106205, Rfc1, Gm42569, Mir5098, Gm6366, Adamts3, Stbd1, ENSMUSG00000088742, ENSMUSG00000104684, Sparcl1, ENSMUSG00000105826, Cdc7, Mir7026, Svop, Dynll1, ENSMUSG00000086368, Gm42473, Fbxw8, Plbd2, Gm15846, A930024E05Rik, Gm44574,
Morn3, Gm43409, Slc15a4, Gm43474, ENSMUSG00000104987, Lrwd1, Gm5050, Spacdr, Azgp1, Gpc2, Stag3, Gm43720, Fam20c, Adap1, Grifin, Lfng, Gm43037, Slc29a4, Pdap1, Bud31, Gm27033, Gm43553, Hsph1, Rfc3, Phf14,
Tes, Gm15473, Wnt2, Cadps2, Gm13717, Exoc4, ENSMUSG00000087613, Bpgm, Mtpn, Braf, Dennd11, Tcaf2, Zfp282, Zfp777, Zfp746, ENSMUSG00000108145, Hoxa9, Atoh8, Gm45051, Rnf181, Vamp5, Sh2d6, Capg, Kcmf1, Eva1a,
Mthfd2, Gm43890, Bmp10, ENSMUSG00000108120, Mgll, ENSMUSG00000097730, Plxna1, Gm14573, Fgd5, Tafa4, Tmf1, 0610040F04Rik, Gm44193, Gm43928, Prmt8, Foxm1, Gm44243, Slco1a7, Irag2, ENSMUSG00000085658, Ccdc91, ENSMUSG00000072660, ENSMUSG00000085355, Myadm, Gm15494,
Zfp580, Gm45069, Or6z5, Lig1, Zswim9, Pnma8b, ENSMUSG00000086533, Dmwd, Gm16184, ENSMUSG00000090075, Cyp2b13, ENSMUSG00000086868, Coq8b, Gm44924, Zfp82, Wdr62, Arhgap33, Gapdhs, Scn1b, Wtip, Gm12758, ENSMUSG00000086526, Slc7a10, Cep89, Faap24,
1700008O03Rik, Nr1h2, Fuz, Saa2, LOC102637012, Gm44969, Tm2d3, Mef2a, Nr2f2, Gm44688, Chd2, Gm44734, Slco3a1, Mir9-3hg, Ngrn, Gm44967, ENSMUSG00000109194, 3110040N11Rik, Gm45016, Gm44704, Clns1a, Rsf1os2, Pak1, Gm45527, Or51a39,
Trim30a, Trim66, Ampd3, 4930543E12Rik, Pde3b, 4933406I18Rik, ENSMUSG00000108359, Pik3c2a, ENSMUSG00000108461, Syt17, Itpripl2, Gm30928, Sez6l2, Bcl7c, Mir762, Pycard, Cox6a2, Gm32816, Bub3, Gm44891, Irf7, Sct, Lsp1, Tnfrsf23, Ano1,
Gm16180, Snapc2, Zfp958, ENSMUSG00000085573, ENSMUSG00000084783, Spaca7b, ENSMUSG00000109582, Rasa3, Tdrp, Ckap2, Gm45237, Gm45251, ENSMUSG00000109603, Gm8268, ENSMUSG00000110015, Eri1, Gm16793, Prag1, Gm3433, Triml2, Npy5r, Cilp2, Sugp1, Mau2, Nr2c2ap,
Map1s, Cib3, Tbc1d9, ENSMUSG00000074228, Mir1668, Adgrl1, Nanos3, Gm37352, Ier2, Gm50464, ENSMUSG00000110386, Vps35, Orc6, ENSMUSG00000098534, Brd7, Irx5, Gm45766, Adgrg5, Cdh5, Nol3, Tmem208, Fbxl9, Thap11, Utp4, Chtf8,
Derpc, Cmtr2, Mir1957b, Gan, Hsbp1, Dnaaf1, Hsdl1, Klhl36, Gm26537, Gm27030, Rnf166, Ctu2, Dpep1, Gm10720, Gm10719, Cwf19l2, Casp4, Pdgfd, Amotl1, Gm5119, Gm45730, Zfp426, Dnmt1, Epor, ENSMUSG00000111856,
Gm31408, ENSMUSG00000103259, Ubash3b, Gm35835, Sc5d, C1qtnf5, Tmprss4, Nxpe2, Layn, Cib2, Scaper, Gm7435, Sin3a, Fam219b, ENSMUSG00000097445, Islr, 4930461G14Rik, Rps11-ps1, Paqr5, Itga11, Tipin, Dis3l, ENSMUSG00000111092, Zfp609, Snx22,
Rora, Aldh1a2, Prtg, Myo6, Hmgn3, Gm29054, Tpbg, Gm37374, Tbc1d2b, ENSMUSG00000101365, Slc25a36, Topbp1, Acp3, Smarcc1, Rp31-ps19, ENSMUSG00000097821, Osbpl10, Myrip, Eif1b, D830035M03Rik, Zbtb47, ENSMUSG00000097820, ENSMUSG00000092042, Ccdc13, Gm47128,
Zdhhc3, Lztfl1, ENSMUSG00000110834, Ccdc22, Gm36995, Gm14703, Gpkow, Wdr13, Cfp, Zfp300, Rhox11, ENSMUSG00000080942, Elf4, Rbmx2, Ccdc160, Hprt1, Mmgt1, Htatsf1, Arhgef6, Mir2137, Zfp275, Hcfc1, Flna, ENSMUSG00000082244, F8,
Fundc2, Dmd, Ophn1, 5530601H04Rik, Pbdc1, Atrx, Atp7a, Chmp1b2, Tent5d, Rpl36a, Armcx2, Bhlhb9, Fam199x, Mid2, Maged2, Ubqln2, Phka2, Rs1, Rbbp7, ENSMUSG00000089132, Arhgap6, Gm37180, ENSMUSG00000098104, Tcf24, ENSMUSG00000104025,
Gm15818, Xkr9, Gm28785, Paqr8, 6720483E21Rik, Spata31e2, Arhgef4, Smim39, Gm16152, ENSMUSG00000097083, Creg2, Rfx8, Slc67a2, Ecrg4, Tex30, Gulp1, Stat4, Sgo2a, Nrp2, ENSMUSG00000094050, Slc11a1, Gm15179, Slc19a3, Armc9, Pde6d,
Prss56, Gm52972, Gm38130, Twist2, Gm29099, ENSMUSG00000089169, ENSMUSG00000099669, ENSMUSG00000100247, Gm26080, Tmem177, Gm29345, ENSMUSG00000101791, Mcm6, Gm28857, ENSMUSG00000099959, Rab7b, Phlda3, ENSMUSG00000077516, Ptgs2, Ptgs2os, Gm9687, ENSMUSG00000100357, Ncf2, Mr1, Gm37622,
Brinp2, Cop1, Gm36975, Mir199a-2, ENSMUSG00000103383, Gm37982, Ddr2, Olfml2b, Fcrla, Igsf9, Vsig8, Ackr1, Rgs7, Gm17966, Gm26801, 4930527J03Rik, Sccpdh, Cdc42bpa, Fbxo28, ENSMUSG00000088562, Bpnt1, Gm37491, Gm37422, A730013G03Rik, Gm15867,
Lamb3, Plxna2, Adgb, Fuca2, Hivep2, Txlnb, Olig3, Akap7, Gm40617, Cenpw, Nt5dc1, Mical1, Foxo3, ENSMUSG00000094955, Cd24a, Gm47571, Msl3l2, ENSMUSG00000112175, Fabp7, Duxf3, Chst3, Unc5b, Nodal, Kifbp, ENSMUSG00000105203,
Slc25a16, ENSMUSG00000088674, Gm46234, S100b, LOC139637955, Cfap410, Icosl, ENSMUSG00000064317, Cstb, ENSMUSG00000112021, Gm30400, Cfd, Arhgap45, Cbarp, Plk5, Tjp3, BC024063, ENSMUSG00000112110, 1700028I16Rik, Chst11, ENSMUSG00000112084, Gm26357, Gm16235, Elk3, Dcn,
Dusp6, Gm18409, E2f7, ENSMUSG00000112706, Gm47524, Tmbim4, Gm35865, Mettl1, Eef1akmt3, Os9, Kif5a, Arhgap9, Gm47200, Rpl41, Or10p22, Sfi1, Sec14l2, Osm, Aebp1, Ykt6, ENSMUSG00000077524, ENSMUSG00000084231, C1d, ENSMUSG00000085035, Gm12034,
Commd1b, Gm12065, Gm12094, ENSMUSG00000045877, Gm38087, Adam19, Gm25296, Cdk2ap1rt, ENSMUSG00000082116, Btnl9, Gm17334, Map2k3, Map2k3os, Aldh3a1, Mapk7, Grap, ENSMUSG00000083212, ENSMUSG00000085532, Mir6406, Pik3r5, ENSMUSG00000088787, Aloxe3, Zbtb4, Tmem102, Clec10a,
Pelp1, Arrb2, Gltpd2, Psmb6, P2rx5, ENSMUSG00000087398, Git1, Nlk, ENSMUSG00000085941, ENSMUSG00000070354, Evi2a, Gm25867, ENSMUSG00000081828, Slfn9, Slfn3, Mmp28, ENSMUSG00000085235, Synrg, Bcas3, Brip1, Ypel2, Gm22387, Gdpd1, Gm11479, Ska2,
Prr11, Vezf1, Mrps23, Epn3, Calcoco2, ENSMUSG00000081249, Mir152, Mrpl10, Lrrc46, B230217C12Rik, Pgap3, Cdc6, Krt222, Krt20, Krt13, Mlx, Aoc3, Fam171a2, Gm11627, Ccdc43, Plekhm1, Gm22000, LOC115487808, Icam2, Helz,
ENSMUSG00000059706, ENSMUSG00000086078, Gm22378, ENSMUSG00000087393, 4732490B19Rik, Ttyh2, Gm11699, Cd300lf, Rab37, Otop2, Nt5c, Pgs1, Engase, Card14, Hmga1b, Gps1, Rfng, Gm28192, Fn3k, Ncoa1, Osr1, Gm40271, Nol10, ENSMUSG00000114024, Gm9229,
Gm47733, Rnaseh1, Nubpl, ENSMUSG00000114047, Prpf39, Gm31447, 5830428M24Rik, Snapc1, Gm11042, ENSMUSG00000113031, ENSMUSG00000073000, Gm30025, Gm49654, Vrtn, Ift43, Vash1, Tmem63c, Cep128, Kcnk10, Gm47116, Gm26839, Gm10432, Lgmn, Serpina3h, Serpina3n,
Mok, 4921507G05Rik, Zfp839, ENSMUSG00000097081, Aspg, Clba1, Tedc1, Gm43310, Zmynd11, Ryr2, Gm47323, Or2b28, H2ac14-ps, Prss16, H2bc11, H2ac11, ENSMUSG00000105433, Btn1a1, H4c6, ENSMUSG00000104997, H2bc3, H2ac5-ps, H1f1, A530084C06Rik, Tubb2b,
Gm48763, Gm47734, ENSMUSG00000114662, Gm17364, Gm37698, ENSMUSG00000095255, Gm47523, Id4, Msx2, Uimc1, Gm10782, ENSMUSG00000089854, Gm53045, Srd5a1, Nsun2, Gm48000, Tppp, Gm15912, Lrrc14b, Gm29318, Tmem167, Xrcc4, Gm48287, ENSMUSG00000114332, Gm47851,
Ercc8, Ndufaf2, ENSMUSG00000114519, ENSMUSG00000114361, Slc38a9, ENSMUSG00000088814, Parp8, Gm18945, Gm8396, Mnd1-ps, Gm48860, Kcnk5, Dnajc9, Dusp29, ENSMUSG00000114967, Kcnma1, Polr3a, ENSMUSG00000088682, Cacna2d3, Gm18760, Rft1, Nt5dc2, Sema3g, Ogdhl, Arhgap22,
Ptger2, 4933425B07Rik, Gm49319, ENSMUSG00000115376, Ccnb1ip1, ENSMUSG00000114985, Traj40, Traj14, Mmp14, Mir686, Cdh24, Gm17606, Cebpe, Thtpa, Nynrin, Cma1, Tdh, Rp1l1, Prss52, 4930471C04Rik, ENSMUSG00000057913, R3hcc1, Bin3, Lgi3, Gm4278,
Gm30246, Kbtbd6, Gm34589, 4930432J09Rik, ENSMUSG00000095311, ENSMUSG00000115490, Card6, ENSMUSG00000115093, Ranbp3l, ENSMUSG00000107344, Gm38341, Ank, Gm26416, ENSMUSG00000088062, Gm22208, Gm49195, Gm23754, Gm45924, Gm49097, Trps1, Mir1907, Gm48926, Samd12, Tnfrsf11b, Has2,
Tbc1d31, 9130401M01Rik, Klhl38, Gm24041, Gm19510, Tmem71, Mafa, Mapk15, Foxh1, 1700025B11Rik, Foxred2, Mgat3, ENSMUSG00000098745, ENSMUSG00000115931, Gm29019, A4galt, Ttll12, ENSMUSG00000086424, Gxylt1, Tmem117, Gm41392, ENSMUSG00000097414, Tuba1a, Gm49450, Prph,
C1ql4, Gm25999, Gm49458, Gm49484, ENSMUSG00000090500, Gm35853, Krt79, Nfe2, Prm2, ENSMUSG00000085732, Gm7748, Spidr, Ydjc, Ube2l3, Rimbp3, Gm24927, P2rx6, Lrrc74b, Dgcr2, Gm20518, Zdhhc8, Arvcf, Gm49601, Gm10241, Igf2bp2,
Gm49582, Rnf168, Ubxn7, Gm49647, Gm49662, Stxbp5l, Cd80, Gm29686, Cdc50c, Arl6, 4930547E14Rik, Rbm11, Cxadr, Btg3, Gm10791, App, Krtap15-1, ENSMUSG00000116582, Gm48978, Arid1b, Dynlt1a, Tagap1, Airn, Zfp943, Zfp944,
Zfp758, Bicdl2, Paqr4, Rpl3l, Tsr3, Gnptg, Gm50275, Uqcc2, Smim29, ENSMUSG00000116884, Gm49741, Snrpc, Gm49801, Gm49802, ENSMUSG00000117171, Mapk13, Srsf3, Gm16196, Rab44, Gm50242, Umodl1, Gm38099, Gm50455, ENSMUSG00000116414, Cyp4f16,
Pram1, Marchf2, Rgl2, Tap1, Psmb9, Gpsm3, Fkbpl, Atf6b, Dxo, Whr1, Ehmt2, Abhd16a, Csnk2b, Gpank1, Gm22589, Cchcr1, Tcf19, Psors1c2, Ppp1r18, H2-T23, H2-T10, ENSMUSG00000092277, Rpp21, H2-M5, H2-M3,
Mdfi, Gm15556, Treml2, Satb1, ENSMUSG00000103753, Stap2, Nrtn, Gpr108, Gm46575, Gm17133, Tmem232, Rab31, Mtcl1, 2410021H03Rik, Akain1, ENSMUSG00000096988, Emilin2, Gm25406, Nlrc4, Gm50020, Ltbp1, Gemin6, ENSMUSG00000117375, Gm49967, Plekhh2,
Prkce, ENSMUSG00000071036, Tmem247, Gm50039, Gm22542, Foxn2, Gm34804, ENSMUSG00000117536, 4921533I20Rik, ENSMUSG00000095437, Gm22788, ENSMUSG00000096804, Wnt8a, Dnajc18, ENSMUSG00000080529, Pcdhga2, Gm4949, Kcnn2, ENSMUSG00000118074, Pggt1b, Commd10, ENSMUSG00000117588, ENSMUSG00000093158, Gm49975, Sema6a,
Lox, Isoc1, Bvht, Onecut2, ENSMUSG00000118163, Zfp532, B430212C06Rik, Mc5r, Rbfaos, Rpl21-ps8, ENSMUSG00000082848, Gstp1, Gstp3, Cdk2ap2, Tmem134, Coro1b, Clcf1, ENSMUSG00000117873, Lrfn4, Zdhhc24, Rin1, Cd248, Tmem151a, Gm31166, ENSMUSG00000098543,
Slc22a20, Znhit2, Zfta, Lgals12, Slc22a28, Stx5a, Tex54, ENSMUSG00000118261, Lrrn4cl, Ahnak, Asrgl1, ENSMUSG00000024658, Gm50343, Dagla, A430093F15Rik, Tmem109, Ms4a8a, Cep78, C130060C02Rik, Trpm3, Mir1192, Pip5k1b, ENSMUSG00000117979, 9130016M20Rik, ENSMUSG00000117664,
Lipn, Ifit2, Rpp30, Gm47773, ENSMUSG00000118335, Cyp2c55, ENSMUSG00000093303, Aldh18a1, Kcnip2, Borcs7, Cfap43, 1700054A03Rik, Gm32492, Afap1l2, Bend7, ENSMUSG00000087485, Celf2, ENSMUSG00000082871, Gm37520, Gm13293, Itga8, E030013I19Rik, Gm13330, ENSMUSG00000081619, Ptf1a,
Npdc1, ENSMUSG00000048316, Urm1, Mir219b, ENSMUSG00000039798, ENSMUSG00000105537, Ier5l, ENSMUSG00000075416, LOC139307843, Lamc3, Mir3154, Mir199b, Pip5kl1, ENSMUSG00000075405, ENSMUSG00000085463, Hc, Gsn, Gm43128, Morn5, ENSMUSG00000082931, ENSMUSG00000085357, Gm23315, ENSMUSG00000087040, Acvr1c, 5330411J11Rik,
Psmd14, Fap, Csrnp3, Stk39, Metap1d, Chn1os1, Hoxd8, Hoxd3, ENSMUSG00000089015, Nckap1, Tfpi, Creb3l1, Frey1, Gm13807, Gm10800, Prr5l, ENSMUSG00000085417, Gm13866, Apip, Pdhx, ENSMUSG00000087106, ENSMUSG00000103562, Thbs1, Gm13986, Ppp1r14d,
Spint1, ENSMUSG00000081416, Tmem62, ENSMUSG00000081967, Duoxa2, Duox2, Duoxa1, Prom2, ENSMUSG00000086637, Ebf4, Avp, Atrn, ENSMUSG00000085566, Adissp, Gm14052, Chgb, Ism1, Cstdc1, Syndig1, Pygb, Nrsn2, 1700030C14Rik, ENSMUSG00000089499, Bpifb5, Actl10,
a, Gm15557, Gm14224, 1700060C20Rik, Snhg17, Ppp1r16b, Mybl2, Gm25881, Spint4, Dnttip1, Gm14437, Gm28163, Gm11460, ENSMUSG00000085914, Gm20431, Peds1, Gm14260, Zfp217, ENSMUSG00000078872, Zfp972, Phactr3, Tcfl5, Fndc11, Polr3k, Hnf4g,
Gm23592, Dnajc5b, Gyg1, Gm29137, Gm38324, Lrrc34, Lrriq4, Mir7008, Gm6639, ENSMUSG00000085655, Zfp267, Gm5148, Gm43821, ENSMUSG00000086181, ENSMUSG00000106000, ENSMUSG00000105297, Mir6379, Gm38357, Rfxap, Med12l, Gm43570, Gm34240, Rsrc1, Sptssb, Gm3513,
ENSMUSG00000103564, ENSMUSG00000102191, Ctso, Gm26771, Fhdc1, Kirrel1, Gba1, Thbs3, Adam15, Dcst2, Atp8b2, Gm45354, Mrpl9, Oaz3, Tuft1, ENSMUSG00000085250, Psmd4, Anxa9, Gm4349, Hormad1, Gm43534, ENSMUSG00000095260, ENSMUSG00000094812, Nudt17, Ptgfrn,
Vangl1, ENSMUSG00000089916, Nr1h5, Gm43066, ENSMUSG00000085754, Gm43387, Rsbn1, Ddx20, Kcnc4, Strip1, ENSMUSG00000078604, Gstm6, Gm25592, Gm43097, 4930455H04Rik, Gm18384, Abca4, Gm43072, 6330410L21Rik, Gm43350, Gimd1, Nfkb1, Gm4861, Ddit4l, 1110002E22Rik,
Adh7, Bmpr1b, Rpl9-ps8, ENSMUSG00000106361, Adgrl4, ENSMUSG00000085295, Gdf6, Gm11823, Lrrc69, Osgin2, Gm37355, 4930480G23Rik, Ankrd6, Platr9, Ifnk, ENSMUSG00000094959, ENSMUSG00000095871, Mir5123, Bag1, Chmp5, Gm25637, Atp8b5, ENSMUSG00000087142, ENSMUSG00000098518, Stx17,
Smc2, Smc2os, ENSMUSG00000084144, ENSMUSG00000082613, Ugcg, Mup6, Mup19, Mup-ps16, Col27a1, Gm11221, Gm11225, ENSMUSG00000054351, Ift74, ENSMUSG00000084939, Dnajc6, Gm12722, Gm12744, Cdcp2, Zyg11a, Tal1, Cyp4a14, Nasp, Rpl36-ps8, Slc6a9, Ppt1,
Mfsd2a, ENSMUSG00000086443, Bmp8b, Fhl3, Lsm10, Trappc3, Gja4, Gjb4, Trim62, Azin2, 1700086P04Rik, Gm15906, Rbbp4, Hdac1, ENSMUSG00000085517, Zcchc17, Snrnp40, Sesn2, ENSMUSG00000082743, Lypla2, C1qb, 4930515B02Rik, Gm13062, Pramel12, Gm38074,
ENSMUSG00000081179, 2510039O18Rik, Agtrap, Fbxo44, Srm, Tardbp, Slc25a33, Gpr157, Tnfrsf25, ENSMUSG00000098638, Sema3e, ENSMUSG00000106269, Snhg26, Prkag2os2, Cnpy1, Tyms, Dpysl5, Cgref1, Gm43809, Gm43312, Nsd2, Evc2, Tmem128, Gm42711, Gm16015,
Lgi2, 5830416I19Rik, Gm43721, Gm15823, ENSMUSG00000097640, Tmem156, ENSMUSG00000097840, Bend4, ENSMUSG00000106832, C330024D21Rik, Atp8a1, Gm5108, Cwh43, Gm42803, Gm18345, Gm24524, Alb, Ppbp, Ereg, Gm19610, Gm43147, Gm43144, Cds1, Gm43817, Evi5,
A430073D23Rik, ENSMUSG00000099130, 1700028D13Rik, ENSMUSG00000104576, Gm42161, 1700069L16Rik, Gltp, Cabp1, Tesc, Gm43275, Gm16064, Gm42657, Cux2, P2rx7, Cfap251, Diablo, Vps37b, ENSMUSG00000106261, Abcb9, Gm43340, Tctn2, Fzd10os, Fzd10, Gm42897, Lamtor4,
Eif3b, Gm43703, Rbakdn, Bhlha15, Smurf1, Gpr12, Tex26, ENSMUSG00000107387, Sem1, Gpr85, Ccdc136, ENSMUSG00000092956, Tspan33, Akr1b8, Wdr91, Klrg2, Gm38294, ENSMUSG00000102622, Tpk1, Gm6352, Rny3, ENSMUSG00000092928, Gpnmb, Pals2, Hoxa1,
Hotairm1, ENSMUSG00000098537, ENSMUSG00000080205, Gars1, Aqp1, Fkbp9, ENSMUSG00000092903, Hpgds, Prdm5, ENSMUSG00000085689, Gm31520, Thnsl2, Usp39, Gm37969, Hk2, Ino80b, 1700003E16Rik, Wdr54, B230319C09Rik, Stambp, Vax2os, ENSMUSG00000098591, Nat8f4, Nat8f1, Gm28720,
Cfap92, 4933427D06Rik, Gm44204, 4930512J16Rik, Fbln2, Adamts9, ENSMUSG00000108185, Gm33201, ENSMUSG00000084157, Gm38167, Srgap3, Gm44081, Mkrn2os, Zfp9, Hdhd5, Atp6v1e1, Gm44260, ENSMUSG00000078042, ENSMUSG00000101191, ENSMUSG00000030363, Clec2h, Clec1b, Gm43984, ENSMUSG00000082691, Strap,
ENSMUSG00000088867, Gm43909, Med21, Mrps35, ENSMUSG00000063171, Amn1, Resf1, Mir290a, Mir295, Mir294, Mir293, Gm15873, Cox6b2, Ssc5d, Ccdc106, Gm15510, Zfp418, Zbed4-ps2, Crxos, Snord23, Ehd2, Eml2, Mir330, Mark4, Clasrp,
Bcam, Gm26600, Igsf23, Ceacam20, Tgfb1, Cyp2b9, Gm4290, Shkbp1, Gm20479, Hipk4, ENSMUSG00000108592, Ttc9b, Sirt2, Nfkbib, Ggn, Sdhaf1, Hcst, ENSMUSG00000109467, Zbtb32, Haus5, Gm21982, Gm10640, Gm12781, Chst8, Gm44816,
Syt3, ENSMUSG00000108322, Med25, Snord35a, Ppfia3, Mtag2, Kcna7, Lhb, Ldha, Atp10a, Mkrn3, Chrna7, Gm44627, ENSMUSG00000087834, Gm44811, Rgma, Rlbp1, ENSMUSG00000108616, Ticrr, Plin1, Gm44950, Gm45845, ENSMUSG00000094780, Ccdc89, Gm25409,
ENSMUSG00000109559, Gm17931, ENSMUSG00000110301, Gm45319, Or52r1, Trim34a, Trim12a, Gm15133, Apbb1, ENSMUSG00000086414, Ascl3, ENSMUSG00000099803, Gm21123, Irag1, ENSMUSG00000085945, Gm45355, Far1, Nucb2, Pdilt, Acsm3, Ldaf1, Pdzd9, ENSMUSG00000108935, Cacng3, Slc5a11,
Doc2a, Gm44760, Gm39090, Trim72, Tgfb1i1, Hmx3, Gm18258, Pwwp2b, Pidd1, ENSMUSG00000098859, ENSMUSG00000099151, Cars1, ENSMUSG00000086828, Cttn, Mrgprf, Zfp358, Cd209f, Shcbp1, ENSMUSG00000091443, Coprs, Ap3m2, ENSMUSG00000054822, Gm24735, Tacc1, ENSMUSG00000110110,
ENSMUSG00000088176, Brf2, Got1l1, Gm39157, Mfhas1, Gm35021, 5430403N17Rik, Fgf20, Micu3, Mir7666, Pdgfrl, Zfp42, Snx25, Gm15634, Stox2, Tenm3, Gm16178, Cpe, Gm32568, Gm25661, Lpar2, Isyna1, Lrrc25, ENSMUSG00000110575, ENSMUSG00000101854,
Gm35256, Mir6769b, Hsh2d, ENSMUSG00000064926, Hhip, Gm26887, Mir27a, Mir24-2, Mir23a, Gm26532, Mir3074-2, Rtbdn, N4bp1, Ces1g, Ccdc102a, Gm31224, Setd6, Ces2b, Gm45724, Gfod2, Gm27956, Pdf, Terf2, Mir7075, Rps18-ps3,
Zfp821, Gm22193, Gm20694, Gm38379, ENSMUSG00000097783, Gm45894, ENSMUSG00000097637, Rbm34, Gm17535, Gm10715, Mir101c, Gm16833, Ccdc82, Maml2, Panx1, Cdc37, Mir199a-1, Plppr2, Elof1, Bbs9, Nfrkb, Dcps, Gm48716, Tbrg1, Gm48294,
ENSMUSG00000110981, 4930546K05Rik, Grik4, Gm47542, Abcg4, Gm48604, Vps11, Upk2, Gm24166, Scn2b, Gm47964, Apoa1, 4930448E22Rik, Gm47828, Ddx10, Rab39a, Cyp11a1, Nptn, ENSMUSG00000052143, ENSMUSG00000095738, Gm22657, ENSMUSG00000074232, Gm37150, Gm5366, Cgas,
ENSMUSG00000088908, Lca5, Gm29164, Gm29395, Spsb4, Pik3cb, Slc35g2, Ky, Ppm1m, Ip6k1, 4930535L15Rik, Rhoa, Tcta, Gm37401, Gm42432, Mir6236, Ptpn23, Myl3, Itga9, Gm16295, Mir26a-1, Wdr48, Gm2449, 1700020M21Rik, Cck,
Gm2774, Gm47183, Usp27x, Gm14379, Ppp1r3f, Plp2, Ebp, Rpgr, Timp1, Syn1, Wdr44, Sowahd, Mir3110, Rbmx, Mamld1, Mtmr1, Vma21, Slc6a8, L1cam, Arhgap4, Atp6ap1, Mpp1, Vbp1, Gm14742, Maged1,
Spin4, ENSMUSG00000073051, ENSMUSG00000085314, Gm14902, Tsix, ENSMUSG00000099189, Cox7b, Brwd3, Psmd10, Atg4a, Gnl3l, Iqsec2, Sms, ENSMUSG00000081222, Nhs, Gm15201, Uty, Cpa6, Gm29663, Slco5a1, ENSMUSG00000101227, Gm7784, Gm20172, Gm38173, ENSMUSG00000101223,
Fam178b, Npas2, Gm16894, Il1rl2, ENSMUSG00000102676, Tmem182, Gm23126, Gm28151, ENSMUSG00000101702, Gm31812, Mstn, Asnsd1, Gm28551, Asdurf, 4930444A19Rik, ENSMUSG00000061863, ENSMUSG00000086009, Pard3b, ENSMUSG00000100811, Snora41, Gm26457, ENSMUSG00000105060, Adam23, Mettl21a, Gm28982

Transcription factor: Rxra (retinoid X receptor alpha)
